Tessier number 4 facial cleft
Homo sapiens, GenCC gene-disease validity submissions

Identifier: MONDO:0010850

Genes (1):
- SPECC1L (sperm antigen with calponin homology and coiled-coil domains 1 like): limited (autosomal dominant, Ambry Genetics)

Shown not to apply (1):
- SPECC1L : disputed evidence (autosomal dominant, G2P) PMID:21703590
